GO term: AGA codon-amino acid adaptor activity
Species: Nakaseomyces glabratus CBS 138
Database: Gene Ontology annotations
Description: A triplet codon-amino acid adaptor activity that recognizes an AGA codon.
Identifier: GO:0033447
Parent terms: is a triplet codon-amino acid adaptor activity
Aspect: molecular function
Evidence codes: ISM sequence model; ISO sequence orthology

Genes annotated directly (10):
- tR(UCU)6 (tRNA-Arg): enables, ISM PMID:9023104
- tR(UCU)8 (tRNA-Arg): enables, ISM PMID:9023104
- tR(UCU)7 (tRNA-Arg): enables, ISM PMID:9023104
- tR(UCU)4 (tRNA-Arg): enables, ISM PMID:9023104
- tR(UCU)5 (tRNA-Arg): enables, ISM PMID:9023104
- tR(UCU)10mt: enables, ISM PMID:9023104; ISO PMID:12527359
- tR(UCU)1 (tRNA-Arg): enables, ISM PMID:9023104
- tR(UCU)3 (tRNA-Arg): enables, ISM PMID:9023104
- tR(UCU)9 (tRNA-Arg): enables, ISM PMID:9023104
- tR(UCU)2 (tRNA-Arg): enables, ISM PMID:9023104
